Organism: Sus scrofa
Source: Gene Ontology annotations
Aspect: molecular function
Evidence codes: IEA electronic annotation

Genes annotated directly (1):
- OCRL (OCRL inositol polyphosphate-5-phosphatase): enables, IEA

Further genes annotated to more specific terms (21):
- FIG4 (FIG4 phosphoinositide 5-phosphatase)
- INPP4A (inositol polyphosphate-4-phosphatase type I A)
- INPP4B (inositol polyphosphate-4-phosphatase type II B)
- INPP5B (inositol polyphosphate-5-phosphatase B)
- INPP5E (inositol polyphosphate-5-phosphatase E)
- INPP5J (inositol polyphosphate-5-phosphatase J)
- INPP5K (inositol polyphosphate-5-phosphatase K)
- LOC100739485 (phosphatidylinositol-3,5-bisphosphate 3-phosphatase MTMR6)
- MTM1 (myotubularin 1)
- MTMR1 (myotubularin related protein 1)
- MTMR14 (myotubularin related protein 14)
- MTMR2 (myotubularin related protein 2)
- MTMR3 (myotubularin related protein 3)
- MTMR4 (myotubularin related protein 4)
- MTMR7 (myotubularin related protein 7)
- MTMR8 (myotubularin related protein 8)
- PIP4P1 (phosphatidylinositol-4,5-bisphosphate 4-phosphatase 1)
- PIP4P2 (phosphatidylinositol-4,5-bisphosphate 4-phosphatase 2)
- PTPRQ (protein tyrosine phosphatase receptor type Q)
- SYNJ1 (synaptojanin 1)
- SYNJ2 (synaptojanin 2)

GO term: phosphatidylinositol bisphosphate phosphatase activity
Catalysis of the reaction: 1-phosphatidyl-1D-myo-inositol bisphosphate + H2O = phosphatidylinositol phosphate + phosphate.
Identifier: GO:0034593
Synonyms: phosphatidyl-inositol-bisphosphate phosphatase activity
Parent terms: is a phosphatidylinositol phosphate phosphatase activity
Child terms with annotated genes: phosphatidylinositol-3,4-bisphosphate phosphatase activity (2); phosphatidylinositol-3,5-bisphosphate phosphatase activity (13); phosphatidylinositol-4,5-bisphosphate phosphatase activity (9)
